Organism: Caenorhabditis briggsae
Source: WormBase anatomy annotations

Genes expressed here (1):
- Cbr-hda-1 (Protein CBR-HDA-1): WBPaper00043890

Structure: vulD
adult vulval toroid cell, D, formed by fusion of precursors of lineage names P5.ppp and P7.paa.
Identifier: WBbt:0006766
Parent terms: is a vulval cell; is a syncytium
